# TG(18:0/16:1(9Z)/20:4(8Z,11Z,14Z,17Z))

Organism: Homo sapiens
Source: Harmonizome dataset HMDB Metabolites of Enzymes
Set type: metabolite
Association: protein-metabolite associations by manual literature curation
Measurement: association by literature curation

Genes (34):
- P4HB (prolyl 4-hydroxylase subunit beta)
- LIPG (lipase G, endothelial type)
- MOGAT2 (monoacylglycerol O-acyltransferase 2)
- APOB (apolipoprotein B)
- LIPF (lipase F, gastric type)
- MGLL (monoglyceride lipase)
- PNLIPRP1 (pancreatic lipase related protein 1)
- CPT1A (carnitine palmitoyltransferase 1A)
- PNPLA4 (patatin like domain 4, phospholipase and triacylglycerol lipase)
- LIPC (lipase C, hepatic type)
- DGAT1 (diacylglycerol O-acyltransferase 1)
- PNPLA3 (patatin like domain 3, 1-acylglycerol-3-phosphate O-acyltransferase)
- CPT1B (carnitine palmitoyltransferase 1B)
- APOA1 (apolipoprotein A1)
- SLC27A1 (solute carrier family 27 member 1)
- CPT2 (carnitine palmitoyltransferase 2)
- CES1 (carboxylesterase 1)
- APOC3 (apolipoprotein C3)
- APOA5 (apolipoprotein A5)
- PLB1 (phospholipase B1)
- CETP (cholesteryl ester transfer protein)
- APOE (apolipoprotein E)
- MTTP (microsomal triglyceride transfer protein)
- PNLIP (pancreatic lipase)
- MOGAT3 (monoacylglycerol O-acyltransferase 3)
- APOA4 (apolipoprotein A4)
- MOGAT1 (monoacylglycerol O-acyltransferase 1)
- PNLIPRP2 (pancreatic lipase related protein 2 (gene/pseudogene))
- CEL (carboxyl ester lipase)
- LIPA (lipase A, lysosomal acid type)
- CD36 (CD36 molecule (CD36 blood group))
- LIPE (lipase E, hormone sensitive type)
- LPL (lipoprotein lipase)
- DGAT2 (diacylglycerol O-acyltransferase 2)

Link: http://www.hmdb.ca/metabolites/HMDB44906
